Organism: Mus musculus
Source: Enrichr library MGI Mammalian Phenotype Level 4 2024
Set type: genes associated with a phenotype
Resource: http://www.informatics.jax.org/

Genes (24):
Atg9a Bcl3 Cebpb Ddx46 Dusp1 Lbp Fpr1 Gkn2 Hcfc2 HLA-G Il10 Mavs Mcoln2 Myd88 Otud1 Proc Rnaseh2a Rtl9 Sting1 Tff2 Tlr2 Tlr6 TNFRSF10A Zcchc3

Gene set: Abnormal Innate Immunity MP:0002419
